Organism: Caenorhabditis elegans
Source: Alliance of Genome Resources disease annotations
Evidence codes: IEA electronic annotation

Associated genes (1):
- rfc-1 (Replication factor C subunit 1): implicated via orthology, IEA based on RFC1 (Hsa)

Disease: West Nile fever
A viral infectious disease that results in infection, has material basis in West Nile virus (Orthoflavivirus nilense), which is transmitted by Culex and transmitted by Aedes mosquitoes. The infection has symptom fever, has symptom sore throat, has symptom headache, has symptom body ache, has symptom nausea, has symptom maculopapular rash and has symptom vomiting.
Identifier: DOID:2366
Synonyms: West Nile fever meningitis; West Nile Fever meningoencephalitis; West Nile Fever Myelitis; WEST NILE VIRUS, SUSCEPTIBILITY TO
Parent terms: is a Flavivirus Infections; is a Arbovirus Encephalitis
